Disease: congenital myopathy 18
Species: Rattus norvegicus
Database: Rat Genome Database disease ontology annotations
Description: A congenital myopathy that is characterized by the onset of symptoms of muscle weakness in early childhood, including in utero and infancy and that has material basis in compound heterozygous or heterozygous mutation in the CACNA1S gene on chromosome 1q32.
Identifier: DOID:0081350
Synonyms: CMYO18; CMYP18; congenital myopathy 18 due to dihydropyridine receptor defect; congenital myopathy due to dihydropyridine receptor defect; DHPR CONGENITAL MYOPATHY; DHPRM
Parent terms: is a autosomal dominant disease; is a autosomal recessive disease; is a congenital myopathy
Evidence codes: ISO sequence orthology

Genes annotated directly (1):
- Cacna1s (calcium voltage-gated channel subunit alpha1 S): ISO from ClinVar PMID:10074484 | susceptibility, ISO from OMIM
